GO term: beta-1,2-oligomannoside biosynthetic process
Species: Candida tropicalis MYA-3404
Database: Gene Ontology annotations
Description: The chemical reactions and pathways resulting in the formation of beta-1,2-linked oligomannosides, which are found in fungal cell wall phosphopeptidomannan and phospholipomannan.
Identifier: GO:0070136
Synonyms: beta-1,2-oligomannoside anabolism; beta-1,2-oligomannoside biosynthesis; beta-1,2-oligomannoside formation; beta-1,2-oligomannoside synthesis
Parent terms: is a mannan biosynthetic process; is a fungal-type cell wall polysaccharide biosynthetic process; is a beta-1,2-oligomannoside metabolic process
Aspect: biological process
Evidence codes: IEA electronic annotation

Genes annotated directly (2):
- BMT3 (Bmt3p): acts upstream of or within, IEA
- CTRG_05630 (beta-mannosyltransferase): acts upstream of or within, IEA
